# klf1

Organism: Homo sapiens
Source: Harmonizome dataset GeneRIF Biological Term Annotations
Set type: biological term
Association: gene-biological term associations from literature-supported statements describing functions of genes
Measurement: association by literature curation

Kruppel-like factor 1 (erythroid). This gene encodes a hematopoietic-specific transcription factor that induces high-level expression of adult beta-globin and other erythroid genes. The zinc-finger protein binds to the DNA sequence CCACACCCT found in the beta hemoglobin promoter. Heterozygous loss-of-function mutations in this gene result in the dominant In(Lu) blood phenotype. [provided by RefSeq, Oct 2009] (NCBI Entrez Gene Database, 10661)

Genes (10):
HBG1, KLF1, MYB, MYBBP1A, KLF4, LMO2, BCL11A, HBA2, KLF2, HBB
